microRNA set: UCUAGCC
Species: Mus musculus
Database: miEAA, miRBase Seed family mature

microRNAs (1):
mmu-miR-344f-3p
